class I DNA-(apurinic or apyrimidinic site) endonuclease activity
Candida dubliniensis CD36, Gene Ontology annotations

Catalysis of the cleavage of an AP site 3' of the baseless site by a beta-lyase mechanism, leaving an unsaturated aldehyde, termed a 3'-(4-hydroxy-5-phospho-2-pentenal) residue, and a 5'-phosphate.

Identifier: GO:0140078
Synonyms: AP site-DNA 5'-phosphomonoester-lyase activity; class I DNA-(apurinic or apyrimidinic site) lyase activity; DNA-(apurinic or apyrimidinic site) 5'-phosphomonoester-lyase activity; DNA-(apurinic or apyrimidinic site) lyase activity
Parent terms: is a DNA-(apurinic or apyrimidinic site) endonuclease activity; is a carbon-oxygen lyase activity
Aspect: molecular function
Evidence codes: IEA electronic annotation

Genes annotated directly (1):
- NTG1 (bifunctional N-glycosylase/AP lyase): enables, IEA
